# mitochondrial transport (GO:0006839)

Organism: Homo sapiens
Source: miEAA, GO Annotations indirect mature

microRNAs (287):
hsa-miR-940, hsa-miR-141-5p, hsa-miR-3198, hsa-miR-223-5p, hsa-miR-147a, hsa-miR-4793-3p, hsa-miR-3194-3p, hsa-miR-765, hsa-miR-1226-3p, hsa-miR-6785-5p, hsa-miR-6512-3p, hsa-miR-495-3p, hsa-miR-4679, hsa-miR-7158-3p, hsa-miR-148b-3p, hsa-miR-5590-5p, hsa-miR-6501-5p, hsa-miR-484, hsa-miR-744-3p, hsa-miR-6877-3p, hsa-miR-548ab, hsa-miR-548as-5p, hsa-miR-6880-5p, hsa-miR-8082, hsa-miR-6796-5p,
hsa-miR-6088, hsa-miR-6514-5p, hsa-miR-411-5p, hsa-miR-186-5p, hsa-miR-6756-3p, hsa-miR-129-5p, hsa-miR-6133, hsa-miR-4635, hsa-miR-183-5p, hsa-miR-600, hsa-miR-6893-5p, hsa-miR-937-5p, hsa-miR-3152-3p, hsa-miR-30a-5p, hsa-miR-4524a-3p, hsa-miR-6883-5p, hsa-miR-6790-3p, hsa-miR-1323, hsa-miR-3127-3p, hsa-miR-361-5p, hsa-miR-548i, hsa-miR-3651, hsa-miR-3714, hsa-miR-6821-3p, hsa-miR-548n,
hsa-miR-766-3p, hsa-miR-6872-3p, hsa-miR-6805-3p, hsa-miR-149-3p, hsa-miR-4756-5p, hsa-miR-548ak, hsa-miR-3187-5p, hsa-miR-4275, hsa-miR-6798-3p, hsa-miR-1285-3p, hsa-miR-1249-5p, hsa-miR-6748-5p, hsa-miR-548w, hsa-miR-548ay-5p, hsa-miR-455-3p, hsa-miR-374b-5p, hsa-miR-548av-5p, hsa-miR-548h-5p, hsa-miR-3194-5p, hsa-miR-4269, hsa-miR-362-5p, hsa-miR-1262, hsa-miR-32-5p, hsa-miR-6880-3p, hsa-miR-6759-5p,
hsa-miR-6516-5p, hsa-miR-6869-5p, hsa-miR-215-5p, hsa-miR-302c-5p, hsa-miR-324-3p, hsa-miR-548am-5p, hsa-miR-567, hsa-miR-6819-3p, hsa-miR-1305, hsa-miR-548k, hsa-miR-4739, hsa-miR-142-3p, hsa-miR-219a-2-3p, hsa-miR-6818-5p, hsa-miR-6849-3p, hsa-miR-1244, hsa-miR-4258, hsa-miR-939-3p, hsa-miR-548b-5p, hsa-miR-4485-5p, hsa-miR-378a-3p, hsa-miR-92b-3p, hsa-miR-6840-3p, hsa-miR-548bb-5p, hsa-miR-7-1-3p,
hsa-miR-4680-5p, hsa-miR-4296, hsa-miR-431-5p, hsa-miR-148a-3p, hsa-miR-30c-5p, hsa-miR-510-3p, hsa-miR-425-5p, hsa-miR-6130, hsa-miR-25-3p, hsa-miR-548aq-5p, hsa-miR-6755-3p, hsa-miR-7856-5p, hsa-miR-17-5p, hsa-miR-1321, hsa-miR-548ar-5p, hsa-miR-1183, hsa-miR-217-5p, hsa-miR-1304-3p, hsa-miR-8054, hsa-miR-513a-3p, hsa-miR-93-5p, hsa-miR-5002-3p, hsa-miR-1278, hsa-miR-3943, hsa-miR-4701-3p,
hsa-miR-139-5p, hsa-miR-30e-5p, hsa-miR-924, hsa-miR-6832-5p, hsa-miR-4732-5p, hsa-miR-4803, hsa-miR-3658, hsa-miR-6860, hsa-miR-3674, hsa-miR-665, hsa-miR-6720-5p, hsa-miR-200c-5p, hsa-miR-6876-5p, hsa-miR-4255, hsa-miR-548o-5p, hsa-miR-501-5p, hsa-miR-766-5p, hsa-miR-500a-5p, hsa-miR-3170, hsa-miR-6847-5p, hsa-miR-125a-3p, hsa-miR-6859-5p, hsa-miR-8055, hsa-miR-548j-5p, hsa-miR-497-3p,
hsa-miR-6127, hsa-miR-192-5p, hsa-miR-101-3p, hsa-miR-6864-3p, hsa-miR-23b-3p, hsa-miR-3613-5p, hsa-miR-888-5p, hsa-miR-222-3p, hsa-miR-1228-3p, hsa-miR-508-5p, hsa-miR-889-3p, hsa-miR-6793-5p, hsa-miR-3136-5p, hsa-miR-4766-5p, hsa-miR-375-3p, hsa-miR-4703-3p, hsa-miR-3121-5p, hsa-miR-488-3p, hsa-miR-6807-3p, hsa-miR-4510, hsa-miR-6715b-5p, hsa-miR-548l, hsa-miR-10a-5p, hsa-miR-4514, hsa-miR-3133,
hsa-miR-3689d, hsa-miR-3125, hsa-miR-374a-5p, hsa-miR-6131, hsa-miR-122b-5p, hsa-miR-6843-3p, hsa-miR-582-5p, hsa-miR-203b-3p, hsa-miR-2115-3p, hsa-miR-5688, hsa-miR-550a-3p, hsa-miR-3924, hsa-miR-5581-5p, hsa-miR-193b-5p, hsa-miR-605-3p, hsa-miR-3672, hsa-miR-548ae-5p, hsa-miR-6867-5p, hsa-miR-7106-5p, hsa-miR-3663-5p, hsa-miR-7703, hsa-miR-760, hsa-miR-6851-5p, hsa-miR-6826-3p, hsa-miR-4534,
hsa-miR-98-5p, hsa-miR-4257, hsa-miR-4677-3p, hsa-miR-4770, hsa-miR-7847-3p, hsa-miR-23a-3p, hsa-miR-4707-3p, hsa-miR-6134, hsa-miR-124-3p, hsa-miR-3143, hsa-miR-3137, hsa-miR-3157-5p, hsa-miR-8081, hsa-miR-16-5p, hsa-miR-548ap-5p, hsa-miR-548ad-5p, hsa-miR-4781-3p, hsa-miR-185-5p, hsa-miR-500b-5p, hsa-miR-143-3p, hsa-miR-548a-5p, hsa-miR-4294, hsa-miR-374a-3p, hsa-miR-5189-5p, hsa-miR-3149,
hsa-miR-301a-3p, hsa-miR-656-3p, hsa-miR-4423-5p, hsa-miR-335-3p, hsa-miR-548c-5p, hsa-miR-4692, hsa-miR-34c-5p, hsa-miR-612, hsa-miR-6808-5p, hsa-miR-204-5p, hsa-miR-4439, hsa-miR-6797-5p, hsa-miR-548y, hsa-miR-1289, hsa-miR-152-3p, hsa-miR-943, hsa-miR-548d-5p, hsa-miR-4666b, hsa-miR-378a-5p, hsa-miR-3606-3p, hsa-miR-4322, hsa-miR-661, hsa-miR-24-3p, hsa-miR-513c-3p, hsa-miR-4724-5p,
hsa-miR-4708-5p, hsa-miR-764, hsa-miR-499b-5p, hsa-miR-421, hsa-miR-6848-3p, hsa-miR-29a-5p, hsa-miR-5691, hsa-miR-6736-5p, hsa-miR-4309, hsa-miR-92a-3p, hsa-let-7b-5p, hsa-miR-1277-5p, hsa-miR-548au-5p, hsa-miR-559, hsa-miR-4728-5p, hsa-miR-6890-5p, hsa-miR-574-5p, hsa-miR-640, hsa-miR-3934-5p, hsa-miR-4265, hsa-miR-297, hsa-miR-4297, hsa-miR-6855-5p, hsa-miR-3916, hsa-miR-6129,
hsa-miR-3156-5p, hsa-miR-627-5p, hsa-miR-377-5p, hsa-miR-4742-5p, hsa-miR-6499-3p, hsa-miR-4476, hsa-miR-224-5p, hsa-miR-96-3p, hsa-miR-7-2-3p, hsa-miR-605-5p, hsa-miR-371a-5p, hsa-miR-6086
